# Joubert syndrome 31

Organism: Rattus norvegicus
Source: Alliance of Genome Resources disease annotations
Evidence codes: IEA electronic annotation

A Joubert syndrome that has material basis in homozygous or compound heterozygous mutation in the CEP120 gene on chromosome 5q23.

Associated genes (1):
- Cep120 (centrosomal protein 120): implicated via orthology, IEA based on CEP120 (Hsa)

Identifier: DOID:0080277
Synonyms: JBTS31
Parent terms: is a Joubert syndrome
